# regulation of cardiac neural crest cell migration involved in outflow tract morphogenesis

Organism: Homo sapiens
Source: Gene Ontology annotations
Aspect: biological process
Evidence codes: ISS sequence or structural similarity

Any process that modulates the frequency, rate or extent of cardiac neural crest cell migration involved in outflow tract morphogenesis.

Shown not to apply (1):
- ENG (endoglin): involved in, ISS

Further genes annotated to more specific terms (3):
SEMA3C BMP4 BMP7

Identifier: GO:1905310
Parent terms: is a regulation of cell migration
Regulates: regulates cardiac neural crest cell migration involved in outflow tract morphogenesis
Child terms with annotated genes: positive regulation of cardiac neural crest cell migration involved in outflow tract morphogenesis (3)
